Organism: Caenorhabditis elegans
Source: WormEnrichr library GO Biological Process AutoRIF Predicted zscore
Set type: genes predicted for the term from their co-expression with genes already linked to it

Genes (200):
abts-3, acy-2, aex-3, amt-3, apt-9, arcp-1, arrd-17, arrd-6, bug-1, C03H5.6, C06E7.2, C26D10.6, C29H12.6, cab-1, cah-2, cah-6, cal-4, ccb-1, cdka-1, cest-19, cha-1, cho-1, ckk-1, ckr-1, ckr-2,
clh-2, clip-1, cmk-1, cpna-5, daf-37, dgk-5, DH11.5, dmsr-8, dop-1, dop-2, dop-3, dop-5, drn-1, dyn-1, egl-2, egl-21, egl-47, exp-2, F10E7.9, F19C6.3, F20A1.4, F20D6.8, F21D12.3, F25E5.16, F28E10.1,
F32B5.7, F54C9.7, F54E4.3, F54G2.1, flp-1, flp-9, fmil-1, frm-8, frpr-9, gar-1, gar-2, gbb-1, gbb-2, glb-24, glb-25, glc-3, glr-5, gpa-7, gpcp-1, gpr-158, H01G02.3, H10E21.5, hif-1, ida-1, ilcr-1,
inx-1, jip-1, jnk-1, jph-1, K02F2.5, K05F1.6, K09E4.4, kcnl-1, kcnl-2, kcnl-3, kin-1, kvs-2, kvs-3, lgc-38, lgc-39, lgc-46, lgc-56, lgc-57, lgc-58, lge-1, lim-9, lron-5, madd-4, marc-5, mec-1,
mfsd-6, mgl-3, mpz-1, nca-2, ncx-4, nep-11, nep-21, nep-26, nhr-1, nlp-13, nlp-14, nlp-18, nlp-8, npr-16, npr-18, npr-2, npr-27, npr-29, npr-3, npr-7, nrsn-1, nrx-1, nssp-60, nssp-70, pde-1,
pde-4, pdf-1, pdfr-1, pghm-1, pitp-1, plc-1, pll-1, prhg-1, ptl-1, qui-1, rab-3, rbf-1, rga-6, rgs-6, rhgf-1, rimb-1, rpy-1, sad-1, sbt-1, seb-3, shk-1, shl-1, sipa-1, slo-2, snn-1,
snt-3, snt-4, sol-1, sphr-1, srsy-2, ssr-2, sue-1, sul-2, syd-1, T12A7.2, T28D6.4, T28D6.5, tag-180, tax-6, tbc-16, tbc-8, tmem-132, tom-1, tpa-1, trk-1, trp-2, twk-17, twk-43, tyra-3, ubc-17,
unc-1, unc-10, unc-103, unc-104, unc-13, unc-14, unc-17, unc-18, unc-2, unc-25, unc-36, unc-41, unc-43, unc-58, unc-7, unc-77, unc-79, unc-80, unc-9, VM106R.1, W05H12.1, Y54G2A.26, Y73F8A.5, ZC581.9, ZK265.7

Set: glutamate metabolic process (GO:0006536)
